Organism: Homo sapiens
Source: DisGeNET, all sources
Class: Neoplastic Process

Score 0.3 or more (3):
- RB1 (RB transcriptional corepressor 1)
- MDM4 (MDM4 regulator of p53)
- BCOR (BCL6 corepressor)

Score 0.1 to 0.3 (48):
TP53 BRCA2 CHEK2 AKT1 CCND1 BCL2 CASP3 CDK2 CDK4 CDK6 CDKN1A CDKN1B CDKN2A CDKN2B CRX CTNNB1 E2F1 EGFR ESD ESR1 IFI27 EPCAM MDM2 MYC MYCN
PAX6 PCNA PIK3CA PIK3CB PIK3CD PIK3CG PSMD9 PTEN RBL1 RBL2 VEGFA PRDM2 NOLC1 ZNRD2 DCTN6 RAB3GAP1 TMED7 FANCM TCHP TICAM2 TMED7-TICAM2 H3P23 H3P10

Score below 0.1, mostly text-mined (802):
E2F3 MAPK1 ERBB2 RBBP7 CIB1 PRB2 CCNE1 FOXM1 MTOR RBP3 TGFB1 MIR34A ATM CDK1 DDX1 HIF1A HMGB1 KRAS SLC12A9 BDNF BRAF CRK MAPK14 EZH2 HDAC1
SERPINF1 ABCB1 PLK1 MAP2K7 RBBP4 TERT AIMP2 GRAP2 KIF14 AHSA1 RNF19A POLDIP2 UHRF1 MTDH APC AR CD44 CDH11 CDKN1C CDKN3 CHEK1 FGF2 FOXO1 GRB10 IL6
MMP9 POLD1 MAPK8 S100A4 SAI1 SKP2 STAT3 SYK TFF1 CXCR4 DEK HMGA2 ABCG2 RNF40 RB1CC1 MRPL28 RBBP9 SUB1 HPGDS RGCC NXT1 RBM45 MIR106B MIR140 MIR204
MIR17HG H3P9 ACTB ARR3 BMI1 CAV1 CDKN2C KLF6 CRH DHFR E2F4 EPHB2 FGFR3 H2AX HMGA1 HRAS IGF1 LMNA SMAD2 MGMT MTHFR OAT OTX2 MAPK3 RAF1
RBBP6 SMARCA4 SOX2 SP1 TFRC TNF TSC2 VDR XIST PROM1 ZNF266 SIRT1 INTS6 MIR137 MIR17 MIR18A MIR183 MIR21 MIR215 MIR506 MIR613 SNHG16 COMMD3-BMI1 ADCYAP1 ADCYAP1R1
ADRA1A ADRA2B APRT ASMT ATF3 ATR BAX BGN PRDM1 BRCA1 BRS3 RUNX2 CCNB1 CCND2 CDC25C CDH13 CDK5 CEACAM5 CFL1 CEACAM3 CEACAM7 CRHR1 CUX1 DNMT1 DUSP2
E2F2 E2F5 EDNRA EFNA2 EIF4E ELF1 ELN FAP FASN FGFR1 FOLH1 FOS GPR42 H1-0 HCLS1 HSPA4 HSP90AA1 IDH1 IFNB1 IGFBP3 IL2RB ILK KIT STMN1 LGALS3
MAD2L1 SMAD4 MCL1 MCM2 MKI67 MSH2 MTR MMUT MXI1 MYBL2 NFKB1 NME1 NRAS ODC1 PDK1 PIK3R1 PPARG PSG2 PTGS2 PTPN14 RCVRN RFC1 RHO ROCK1 CCL2
SLC19A1 SMARCA1 SMARCB1 SSTR4 SUV39H1 SYP TAFAZZIN TCF3 TFF3 TNFRSF1B TYMS UBE2I VHL WT1 MAFK CLLS2 PPM1D PIK3R3 KHSRP PSMG1 BECN1 LPAR2 RECQL4 EEF1E1 HDAC9
ZNF197 CXCR6 NEK6 IL24 PSIP1 RASSF1 DICER1 SH2B1 SIGLEC7 SGSM3 MED4 ATRAID LAMTOR1 MEG3 EAF2 ACKR3 MIB1 SEMA6A ELOF1 AFAP1-AS1 TPPP2 ACVR1C NEK7 FOLH1B NEAT1
MALAT1 MIR145 MIR182 MIR186 MIR22 MIR34B MIR98 MIR99A MIR361 MIR449A UCA1 HOTAIR AD12 H3P12 LINC02210-CRHR1 AANAT ABCA4 ABL1 ACY1 ADRB3 GRK3 JAG1 AGT ALB ALK
APEX1 APOC2 APOD FAS ASS1 ATRX BAG1 BCL3 BCL6 BMP4 BNIP3 FOXL2 CAPN5 CA9 CASP5 CASP8 RUNX3 CBR3 CCK CCND3 CCNG1 TNFRSF8 CD40 CDC25A CDC25B
CDH17 CDK9 CDKN2D CDX1 CEBPD CETN2 CGA CHRM3 CHRM5 CKS1B CLU PLK3 COX8A CLDN7 CREBBP CRHR2 CRYAB CSE1L CSF2 CTNND1 CXADR DAB1 DAP DAXX DCC
DCT DDIT3 DDX3X DDX5 DNMT3A DNMT3B DUSP1 ELAVL2 ELF4 ELK3 ENDOG ENO1 ENO2 EPHB1 ERCC2 ESR2 MECOM EVPL EWSR1 F3 F9 PTK2B FANCB FGF1 FGF9
FGF13 FGFR2 FOXO3 FOLR1 FUT7 GAS6 GATA1 GDF10 GFAP GHRHR GJA3 GLB1 GLI1 GLI3 GPI GTF2H1 HDGF HELLS HIC1 HLA-A HLF HLA-G HMGB2 HNF4A HOXB5
AGFG2 HSF1 HSPB1 HSPB2 HTR2A ICAM1 ID2 IDH2 IFNG IGF1R IGF2 IGF2R IGFBP2 IL1A IL1B IL2 IL3 IL17A INSM1 IRS1 ANOS1 CD82 KDR KNG1 KPNA2
KRT8 KRT19 L1CAM LASP1 LCP1 LDHA LEP LIG4 LMNB1 LMO2 LMO7 LOX LY9 SMAD3 MCM6 MCM7 MEFV MEN1 MFAP1 MLH1 MMP1 MMP2 MMP3 MMP15 MPG
MSN MT1JP MTAP MT-CO2 MTTP MYB MYCL MYOD1 NCAM1 NEDD9 NEK2 NEUROG1 NF1 NF2 NFE2L1 NGF NKTR NOS2 NOTCH1 NPY NOVA2 NPM1 NRF1 NTRK1 PRKN
PDE3B PDGFA SLC26A4 PECAM1 PFDN4 PGF PI3 PIGF PLAG1 PLAGL1 PLAU PLXNA2 POMC PON1 POU5F1 PPARD PPP1CA PTPA PRB1 PRKCB RELN PSMD10 PTPN12 PVT1 RAD51
RARA RASGRF1 KDM5A RBBP8 RBMY1A1 RBP1 RBP2 OPN1LW REL REG1A UPF1 RET TRIM27 RNASE3 BRD2 ABCE1 ROS1 RPE RPL34 RPS6KB1 RPS27A RRAS SAG SATB1 SRSF3
SLC5A5 SLC6A2 SLPI SNCG SOAT1 SOD1 SOX4 SRC SREBF1 SST STAT1 STC1 TACR1 TBX1 TBX5 ZEB1 TCF19 TFAP2A TFAP2B TFDP1 TFF2 TG TGFB2 TGFBI TGFBR2
THBS1 THY1 TIAM1 TIMP1 TP73 TPM3 TPO TPT1 TRAF3 TYR TYRO3 UBC UBE2B UCN KDM6A TRPV1 VRK1 WEE1 WNT1 WNT10B XPO1 XRCC4 KMT2D XRS SLC7A5
COIL MKKS CUL2 CASK STC2 TP63 MBTPS1 ADAM19 TNFSF10 FADD NAPG SUCLA2 CDK5R1 SQSTM1 SLC5A6 CCNA1 PHOX2B MBD2 HSPB3 TRPA1 PRC1 CLDN8 CLDN1 ARHGEF1 EXO1
PIWIL1 TRIP11 ADIPOQ LIPG MED23 ATG5 BAG3 EI24 BCAR1 GDF3 AKAP12 KDM4A CEP57 HDAC4 MELK ZEB2 ZBTB5 MVP NUP153 THOC1 ABCB6 DNM1L GPC6 MPZL2 ABCC4
AKAP8 APC2 PRMT5 ARID3B KHDRBS1 CTCF EBP PTGES3 SRCAP C1QL1 LYVE1 CBX1 TMED10 COPS5 UBE2C TOPBP1 CDC37 FSTL1 WIF1 ZHX2 KLRK1 ELL2 NT5C2 NUP205 FBXW11
USP22 SRGAP2 ZFPM2 CRB1 BRD4 CCNDBP1 NUP62 SH3BP4 CADM1 AIPL1 KIF4A WWTR1 SIN3A LATS2 CYFIP2 TCL6 BBC3 PDCD4 ATAD2 CD274 ANAPC2 KCNIP3 SOST PHF20L1 LINC00328
DCTN4 MZB1 NOL7 CINP IL23A PIAS4 ARID4B RTEL1 OTUD4 TRPM7 PGPEP1 ZCCHC2 STX17 PAG1 PCBP4 TIGAR PNPLA2 RALGAPB GFOD3P CEMIP DANCR SCYL1 MRTFA EP400 CADM3
BCORL1 KIF13A PRDM16 SOX17 SMURF2 WNK1 SLC25A23 CDC73 MUL1 ZNF329 LIN28A E2F8 ULBP2 COL18A1 CDT1 ARHGAP24 CDCA7 EAF1 DIXDC1 WNT3A SCGB3A1 CYTOR AZIN2 LRG1 PCAT4
PRAP1 DRAM2 SLCO6A1 PIWIL4 A2ML1 PPM1K FEZF1-AS1 CBLL2 RASSF6 DDX53 TBCEL HOXA11-AS CADM2 H19 PGP TMED10P1 LIN9 TRIM59 GADL1 RBMY2DP GSTK1 RBMY1D IL31 TBPL2 FAM238C
LINC01194 GTF2H5 MIRLET7B MIR106A MIR125A MIR130B MIR132 MIR139 MIR181A2 MIR181C MIR184 MIR188 MIR191 MIR198 MIR19B1 MIR200C MIR203A MIR212 MIR221 MIR223 MIR25 MIR29A MIR320A MIR34C MIR93
MIR330 MIR338 MIR340 MIR373 MIR376A1 MIR382 MIR422A MIR448 MIR433 MIR485 MIR491 MIR202 MIR492 MIR495 MIR497 MIR498 MIR503 MIR504 POU5F1P3 POU5F1P4 MIR598 MIR638 MIR655 POTEF KRT8P3
RGPD2 MIR758 MIR675 CDKN2B-AS1 MIR665 MIR874 MIR365B ENDO1 MIR3163 MIR3619 MIR3613 LUCAT1 CBR3-AS1 THORLNC CCAT1 MICA TMX2-CTNND1 KLRC4-KLRK1 MED4-AS1 BANCR PANDAR NKILA RN7SL263P MTCO2P12 LOC110806263
H3P13 H3P17

Disease: Retinoblastoma
UMLS: C0035335
